SNORA71D (Homo sapiens): relations recorded in curated interaction databases

SNORA71D interacts with ILF3 (BioGRID) [PMID 22751105].